Organism: Homo sapiens
Source: Enrichr library GWAS Catalog 2025
Set type: genes mapped to variants associated with a trait
Resource: https://www.ebi.ac.uk/gwas

Genes (161):
PGP NLGN1 PPIL1 PXYLP1 NRG1 CACNA1B KAZN SQOR MGAT1 MEX3C RELCH MICA TRA2B ETV5 CNTNAP4 FAIM2 ESRRG THSD7B MAP2K5 SH2B1 PAX8 TLL1 PRR5-ARHGAP8 GRIK2 FOXO3
CLIP1 HIF3A POM121L2 KIAA1328 SH3PXD2B NIPBL MAPK3 RMC1 E2F7 TRIP12 NELL1 NEK11 PRKD1 NCR3 PDZD2 BCDIN3D DYNC1I2 NUCKS1 BRAP FOXO1 L3MBTL3 NEGR1 COG4 SPOCK3 BTN3A2
TBC1D1 RIT2 INTS12 RASAL2 BTN1A1 LACTBL1 MC4R PRR16 DLG2 SLC12A7 CHST8 AMZ1 TANK ATXN2L NFIC RPL39L ILRUN GNA12 TACR1 ECE1 HECTD4 ATG4C EPHA6 UBIAD1 GABRG3
PRKCE SECISBP2L TAFA2 PCM1 CFAP54 SPOCK1 ANAPC4 MECOM NAA25 PALM2AKAP2 FBXL17 RASA2 CCSER1 DOCK1 EFCAB8 ARHGEF38 ZNF341 CDK6 HMGA1 ZC2HC1A MACROD2 NTAN1 RBMS1 CBLC HLF
ADCY9 POC5 TFCP2L1 PCDH15 FHIT LHFPL3 STK39 DGKG RIN2 ITPR1 DPY19L2 KCTD15 PRMT7 FOXP2 ARHGAP8 CADM2 SGK2 TERF2IP PIGU RTTN GLI2 ABCC8 EPHA3 BSDC1 GRM4
PDXDC1 CALCR HIVEP2 CUX2 ARHGEF7 MSRA ATP2A1 RALY PCSK5 TMEM18 SPDEF VAT1L ZBTB38 AIF1 RPGRIP1L PLXNA1 KCNE4 NFATC2 USF3 BDNF ZBTB7C FTO SH3RF1 LCORL CDYL
PRMT6 RFX3 NRXN3 TXNDC11 QRFPR PTPRT MAN1A1 SEC16B WDR70 GDF5 GLCCI1

Set: WEIGHT
